Prostate_Tamura07_36genes
Homo sapiens, GeneSigDB

Table 1. Up-regulated genes in the progression to HRPC

Tissue: Prostate
Study organism: Human
Platform: Custom cDNA Array
Source paper: PMID 17545589, Table11

Genes (31):
- EPHB2 (EPH receptor B2)
- TMEM132B (transmembrane protein 132B)
- SEC61A2 (SEC61 translocon subunit alpha 2)
- CDKN2C (cyclin dependent kinase inhibitor 2C)
- AGO2 (argonaute RISC catalytic component 2)
- TNK2 (tyrosine kinase non receptor 2)
- UBE2T (ubiquitin conjugating enzyme E2 T)
- PARPBP (PARP1 binding protein)
- BUB1B (BUB1 mitotic checkpoint serine/threonine kinase B)
- KIF20A (kinesin family member 20A)
- SNRPE (small nuclear ribonucleoprotein polypeptide E)
- PNLIPRP1 (pancreatic lipase related protein 1)
- ADAMTS1 (ADAM metallopeptidase with thrombospondin type 1 motif 1)
- SMC4 (structural maintenance of chromosomes 4)
- COL1A2 (collagen type I alpha 2 chain)
- ZFP41 (ZFP41 zinc finger protein)
- PRKCA (protein kinase C alpha)
- PRR29 (proline rich 29)
- COL3A1 (collagen type III alpha 1 chain)
- PTPRU (protein tyrosine phosphatase receptor type U)
- RP11-392O18.1
- NPEPL1 (aminopeptidase like 1)
- RAD21 (RAD21 cohesin complex component)
- ANLN (anillin, actin binding protein)
- AR (androgen receptor)
- RAPSN (receptor associated protein of the synapse)
- SESN3 (sestrin 3)
- PTTG2 (pituitary tumor-transforming 2)
- DTL (denticleless E3 ubiquitin protein ligase adapter)
- TRAM1 (translocation associated membrane protein 1)
- CA5B (carbonic anhydrase 5B)
